Organism: Homo sapiens
Source: ChEA3 tissue library, endocrine glands
Content: genes co-expressed with the factor in samples of this tissue

Co-expressed genes (299):
LRP1B, TEX47, GARIN6, RYR2, TRMT9B, PLA2R1, RP11-1J11.1, SSR1P1, WDR72, RP11-528A10.2, ARAP2, SYNE2, RP11-482L11.1, LRP2, ELMO1, AP000857.2, DNAH7, USP54, IPCEF1, SLC25A15P3, SYNE1, PKHD1L1, ADGRA3, RP11-598O12.1, CDON,
CRYBG3, NR3C2, RP11-73M18.11, AMELX, BCL2, STXBP5L, CLN5, PFKFB2, NEBL, SLC26A7, SASH1, SCUBE3, SETX, AC117947.1, FRAS1, SLC4A4, ITPR1, EPHA3, RP11-419L20.2, SETBP1, MAGI1, STARD13, NFIA, PLEKHH1, STOX2,
SLA, MPPED2, TRIM2, CTD-2182N23.1, RP11-10G15.4, ZNF859P, IYD, RP11-114N19.5, PLCH1, PRTG, MTND1P21, AC002366.3, RP11-73E6.2, WWOX, CYP51A1P3, DOCK1, MYO9A, RPS26P21, VPS13D, POLI, RP11-529A4.4, HECTD4, ELOA3P, RP1-131F15.2, RP11-317B3.2,
SNED1, FAT4, SLC20A2, DNAH6, AF196972.3, MATN2, HINT2P1, ACOT11, RP11-320P11.1, RPL17P17, OCA2, IRS4, APBB2, SPTLC3, FBXO15, IGSF9B, ARID1B, LRIG1, EPB41L5, RALGAPA2, GAPDHP49, N4BP2, AC124312.1, BLTP1, CCSER1,
ADD3, CCDC85A, SLC26A4, RPL17P3, FGFR2, TFCP2L1, ARHGAP31, PREX2, RP11-137L10.5, HOMER1, RP11-655B23.1, KCTD10P1, LRP8, CYBRD1, RAPH1, SHPRH, SLC5A8, ZMAT4, CFLAR, WSCD2, AMZ2P2, RP11-95P9.1, RP11-124L9.2, PTPN4, ENPP1,
RP11-95J11.1, CCNL2P1, NMNAT1P1, UTRN, CTAGE8, OR2A7, AC009237.17, AC009238.7, HERC1, MYO5C, SEMA3D, SORBS2, EFCAB6, PARP8, CHD6, RP11-1007J8.1, FAM47A, DDX10P1, ALMS1, RP11-476C8.2, CPLANE1, GOLGA8N, CHCHD4P5, USP17L2, SLC1A1,
SMAD9, RP11-56H7.2, SPG11, RP11-848G14.5, HECTD1, RP11-317F20.2, DPY19L2, RP11-98J23.1, FER, BMPR1A, MTR, GLIS3, GLUL, RPS17P13, DOCK5, ZFYVE9, ATP8A1, AC010740.1, SACK1B, BMP8A, NOPCHAP1, KRT19P2, PRKX, RP11-220I1.4, RP3-388M5.8,
RP11-420K10.1, SMAD2, ARHGEF5, B4GALNT2, WDR7, ZBTB20, DIO2, RANBP2, THADA, BMP8B, CTAGE4, DMXL1, LDHAL6EP, NANOGP2, TSHR, PTPN13, PRKCQ, PRSS48, EEF1DP3, RP11-972L6.2, RAPGEF2, CUBN, LIPG, DGKI, ACADL,
GOLGB1, DNM1P47, TSGA10, GRHL2, ARHGEF34P, RNF144B, IRS1, PRDM11, LCLAT1, SPECC1L, STK33, PCM1, FOXE1, LRGUK, PBX4, KIAA1671, KIAA0825, CMAHP, CTNND1, ARHGAP6, ASAH1, DICER1, YBX1P3, AKR1E2, EFHC1,
LIFR, SLC2A3P4, AHCYL2, MON2, GOLGA8Q, IGFBPL1, ERVW-1, TG, OSBPL9P4, OXCT2, RP11-677M14.6, GUSBP9, CREB3L2, RP11-731D1.1, PARM1, KY, SLC5A3, TNRC6B, RP11-106E7.1, HTR1DP1, AKAP13, ASB9P1, SESN3, RP11-812D23.1, AADACL2,
FHDC1, RABGAP1, RP11-369K16.1, ZNF471, RP11-384A12.1, LONRF3, AC005588.2, CSGALNACT1, NSD1, OR2A2, FCGBP, USP34, NCOR1, RREB1, KDM1B, PWWP3B, KMT2C, SNTB2, ZNF148, PPP6R3, FGD6, RP11-20P5.2, AKIRIN1P1, BIRC6, PATJ,
AC003989.4, RP11-12J10.3, PAX8, RP11-632K20.7, AR, AP000769.1, RALGAPA1, CTD-2024I7.1, CABIN1, GCNT1P1, RAG2, LTBP2, ADGRL2, SACK1F, ATP9B, AAK1, CEP128, GTF2IRD2B, SHANK2, CLMN, TPO, CHMP4BP1, ADAM32, CTD-2553L13.7

Transcription factor: ZNF804B (zinc finger protein 804B)
